SWI5 (DNA-binding transcription factor SWI5)
Saccharomyces cerevisiae, TFLink, small-scale evidence

Targets (24):
- PST1 (Pst1p): chromatin immunoprecipitation array,chromatin immunoprecipitation assay,northern blot,reverse transcription pcr [Yeastract]; PMID 12399584, 11572776, 11309124, 24170807, 25352596, 17898805
- DSE2 (Dse2p): array technology/partial DNA sequence identification by hybridization,chromatin immunoprecipitation array,chromatin immunoprecipitation assay,northern blot [Yeastract]; PMID 10535956, 20385592, 11309124, 24170807, 17898805
- PCL9 (Pcl9p): array technology/partial DNA sequence identification by hybridization,chromatin immunoprecipitation array,chromatin immunoprecipitation assay,northern blot,nuclease assay [Yeastract]; PMID 12399584, 11572776, 15343339, 10535956, 20385592, 10409653 and 4 more
- RME1 (Rme1p): array technology/partial DNA sequence identification by hybridization,northern blot,nuclease assay [Yeastract]; PMID 11713667, 20385592, 8846775, 24170807, 10409653
- ASH1 (DNA-binding transcription repressor ASH1): chromatin immunoprecipitation array,chromatin immunoprecipitation assay,northern blot,reverse transcription pcr [Yeastract]; PMID 12399584, 8625408, 11572776, 15343339, 10535956, 24170807 and 2 more
- HO (Hop): chromatin immunoprecipitation array,chromatin immunoprecipitation assay,footprinting,northern blot,nuclease assay,quantitative reverse transcription pcr,reverse transcription pcr,tag visualisation by enzyme assay [Yeastract]; PMID 3542227, 12399584, 21840992, 26627840, 10535956, 1730413 and 5 more
- EGT2 (Egt2p): chromatin immunoprecipitation array,chromatin immunoprecipitation assay,northern blot,reverse transcription pcr [Yeastract]; PMID 12399584, 11572776, 11046133, 15343339, 10535956, 16709784 and 4 more
- SCW11 (putative glucan endo-1,3-beta-D-glucosidase): chromatin immunoprecipitation array,chromatin immunoprecipitation assay,northern blot [Yeastract]; PMID 12399584, 11572776, 15343339, 10535956, 11309124, 24170807 and 1 more
- PIS1 (CDP-diacylglycerol--inositol 3-phosphatidyltransferase): tag visualisation by enzyme assay [Yeastract]; PMID 15755922, 24170807
- HSP150 (heat shock protein HSP150): chromatin immunoprecipitation array,northern blot [Yeastract]; PMID 12399584, 11572776, 15343339, 16709784, 11309124, 24170807
- CTS1 (chitinase): chromatin immunoprecipitation array,chromatin immunoprecipitation assay,genetic interference,northern blot,tag visualisation by enzyme assay [Yeastract]; PMID 12399584, 11713667, 11572776, 11046133, 8816483, 15343339 and 7 more
- YNL046W (uncharacterized protein): northern blot [Yeastract]; PMID 11309124, 24170807
- AMN1 (Amn1p): chromatin immunoprecipitation array,chromatin immunoprecipitation assay,northern blot [Yeastract]; PMID 12399584, 11572776, 15343339, 10535956, 16709784, 11309124 and 2 more
- SIC1 (cyclin-dependent protein serine/threonine kinase inhibiting protein SIC1): chromatin immunoprecipitation array,chromatin immunoprecipitation assay,northern blot,nuclease assay,western blot [Yeastract]; PMID 9017392, 12399584, 11572776, 8816483, 21196523, 10535956 and 5 more
- ATG1 (serine/threonine protein kinase ATG1): reverse transcription pcr [Yeastract]; PMID 24170807, 26649943
- RPS4A (40S ribosomal protein eS4 RPS4A): genetic interference [Yeastract]; PMID 26975390, 24170807
- DSE1 (Dse1p): chromatin immunoprecipitation array,chromatin immunoprecipitation assay,northern blot [Yeastract]; PMID 24170807, 11309124, 10535956, 17898805
- CDC6 (AAA family ATPase CDC6): chromatin immunoprecipitation assay,northern blot,nuclease assay [Yeastract]; PMID 7641697, 10535956, 11309124, 24170807, 10409653
- AIM44 (Aim44p): chromatin immunoprecipitation array,chromatin immunoprecipitation assay,northern blot [Yeastract]; PMID 12399584, 11572776, 15343339, 10535956, 16709784, 11309124 and 2 more
- PCL2 (cyclin PCL2): chromatin immunoprecipitation array,chromatin immunoprecipitation assay,northern blot [Yeastract]; PMID 12399584, 11572776, 15343339, 10535956, 24170807, 9529390
- PIR1 (beta-1,3-glucan linked protein): chromatin immunoprecipitation array,chromatin immunoprecipitation assay,northern blot,reverse transcription pcr [Yeastract]; PMID 12399584, 11572776, 21840992, 15343339, 10535956, 16709784 and 4 more
- CLN2 (cyclin CLN2): northern blot [Yeastract]; PMID 11713667, 24170807
- NIS1 (Nis1p): chromatin immunoprecipitation array,chromatin immunoprecipitation assay,northern blot [Yeastract]; PMID 15343339, 10535956, 16709784, 11309124, 24170807
- DSE3 (Dse3p): chromatin immunoprecipitation array,chromatin immunoprecipitation assay,northern blot [Yeastract]; PMID 12399584, 10535956, 11309124, 24170807
